# Pulmonary Atelectasis

Organism: Rattus norvegicus
Source: Rat Genome Database disease ontology annotations
Evidence codes: ISO sequence orthology

Absence of air in the entire or part of a lung, such as an incompletely inflated neonate lung or a collapsed adult lung. Pulmonary atelectasis can be caused by airway obstruction, lung compression, fibrotic contraction, or other factors.

Genes annotated directly (3):
- Dnah11 (dynein, axonemal, heavy chain 11): ISO from ClinVar PMID:25741868
- Dnah5 (dynein, axonemal, heavy chain 5): ISO from ClinVar PMID:25741868
- Eln (elastin): ISO from ClinVar PMID:28492532

Further genes annotated to more specific terms (1):
- Sall1 (spalt-like transcription factor 1)

Identifier: DOID:9004372
Synonyms: Atelectases; Atelectasis; Compression Atelectases; Compression Atelectasis; Compression Pulmonary Atelectases; Compression Pulmonary Atelectasis
Parent terms: is a lung disease
Child terms with annotated genes: middle lobe syndrome (1)
